Organism: Pseudomonas aeruginosa PAO1
Source: Gene Ontology annotations
Aspect: molecular function
Evidence codes: IEA electronic annotation

Genes annotated directly (3):
- PA0733 (16S rRNA pseudouridine(516) synthase): enables, IEA
- PA3179 (ribosomal large subunit pseudouridine synthase B): enables, IEA
- PA3968 (pseudouridine synthase): enables, IEA

Further genes annotated to more specific terms (24):
algC, cobH, glmM, hemL, PA1110, PA2043, PA2067, PA2152, PA2162, PA3626, PA4088, PA4425, PA5184, PA5523, pchA, pchB, pgm, pheA, purE, rluA, rluC, rluD, truA, truB

GO term: intramolecular transferase activity
Catalysis of the transfer of a functional group from one position to another within a single molecule.
Identifier: GO:0016866
Synonyms: mutase activity
Parent terms: is a isomerase activity
Child terms with annotated genes: chorismate mutase activity (3); pseudouridine synthase activity (11); intramolecular acyltransferase activity (1); intramolecular phosphotransferase activity (5); intramolecular aminotransferase activity (3); 5-(carboxyamino)imidazole ribonucleotide mutase activity (1); (1,4)-alpha-D-glucan 1-alpha-D-glucosylmutase activity (1); maltose alpha-D-glucosyltransferase activity (1); intramolecular hydroxytransferase activity (1)
